Organism: Homo sapiens
Source: miEAA, NPInter mature

microRNAs (50):
hsa-miR-1264, hsa-miR-182-3p, hsa-miR-183-3p, hsa-miR-199a-3p, hsa-miR-199b-3p, hsa-miR-200c-3p, hsa-miR-219a-1-3p, hsa-miR-221-3p, hsa-miR-222-3p, hsa-miR-27a-3p, hsa-miR-302a-3p, hsa-miR-3128, hsa-miR-3147, hsa-miR-3148, hsa-miR-3158-3p, hsa-miR-3185, hsa-miR-3187-3p, hsa-miR-320a-3p, hsa-miR-320b, hsa-miR-320c, hsa-miR-320d, hsa-miR-323a-3p, hsa-miR-382-3p, hsa-miR-4282, hsa-miR-450a-5p,
hsa-miR-488-3p, hsa-miR-520d-3p, hsa-miR-520g-3p, hsa-miR-520h, hsa-miR-524-3p, hsa-miR-548a-5p, hsa-miR-548b-3p, hsa-miR-548c-3p, hsa-miR-548d-3p, hsa-miR-548h-5p, hsa-miR-548i, hsa-miR-548j-5p, hsa-miR-548n, hsa-miR-548s, hsa-miR-550a-3p, hsa-miR-575, hsa-miR-588, hsa-miR-592, hsa-miR-597-5p, hsa-miR-629-3p, hsa-miR-635, hsa-miR-653-5p, hsa-miR-655-3p, hsa-miR-7-2-3p, hsa-miR-877-3p

microRNA set: NUDT5
